Organism: Drosophila melanogaster
Source: FlyEnrichr library GO Biological Process 2018
Set type: genes annotated to a Gene Ontology biological process

Genes (16):
bowl drm dsh dve dx dysf fj Hs3st-B N odd ovo pk Rab5 sob Su(dx) TfAP-2

Set: imaginal disc-derived leg joint morphogenesis (GO:0016348)
